GO term: acceptance of pollen
Species: Arabidopsis thaliana
Database: Gene Ontology annotations
Description: The recognition and acceptance of pollen by cells in the stigma, mediated by the sharing and interaction of the single locus incompatibility haplotypes.
Identifier: GO:0060321
Parent terms: is a recognition of pollen; part of pollen-pistil interaction
Aspect: biological process
Evidence codes: IEA electronic annotation; IGI genetic interaction; IMP mutant phenotype

Genes annotated directly (13):
- AT1G10180 (LOW protein: exocyst complex component-like protein): acts upstream of or within, IMP PMID:26443677
- EXO84B (exocyst complex component 84B): acts upstream of or within, IMP PMID:26443677
- SEC10 (exocyst complex component sec10): acts upstream of or within, IMP PMID:26443677
- SEC10b: involved in, IMP PMID:26443677
- SEC15A (exocyst complex component sec15A): acts upstream of or within, IGI with SEC15B PMID:26443677 | involved in, IEA
- SEC15B (exocyst complex component sec15B): acts upstream of or within, IMP PMID:26443677 | involved in, IEA
- SEC3A (exocyst complex component sec3A): acts upstream of or within, IMP PMID:26443677
- SEC3B (exocyst complex component sec3B): acts upstream of or within, IMP PMID:26443677
- SEC5A (exocyst complex component sec5): acts upstream of or within, IMP PMID:26443677
- SEC5B (Exocyst complex component SEC5): acts upstream of or within, IGI with SEC5A PMID:26443677
- SEC6 (SEC6): acts upstream of or within, IMP PMID:26443677
- SEC8 (subunit of exocyst complex 8): acts upstream of or within, IMP PMID:26443677
- YAO (Transducin/WD40 repeat-like superfamily protein): acts upstream of or within, IMP PMID:20699009
